membranous glomerulonephritis
Homo sapiens, Alliance of Genome Resources disease annotations

A type of glomerulonephritis that is characterized by the accumulation of immune deposits (COMPLEMENT MEMBRANE ATTACK COMPLEX) on the outer aspect of the GLOMERULAR BASEMENT MEMBRANE. It progresses from subepithelial dense deposits, to basement membrane reaction and eventual thickening of the basement membrane.

Identifier: DOID:10976
Synonyms: congenital membranous nephropathy due to fetomaternal anti-neutral endopeptidase alloimmunization; Extramembranous Glomerulopathy; Heymann Nephritis; idiopathic membranous glomerulonephritides; Idiopathic Membranous Glomerulonephritis; Idiopathic Membranous Nephropathy
Parent terms: is a glomerulonephritis; is a autoimmune disease
Evidence codes: IAGP association of genotype and phenotype; IEA electronic annotation; IEP expression pattern

Associated genes (26):
- A2M (alpha-2-macroglobulin): marker via orthology, IEA based on A2m (Rno)
- ABCA1 (ATP binding cassette subfamily A member 1): marker via orthology, IEA based on Abca1 (Rno)
- C3 (complement C3): implicated via orthology, IEA based on C3 (Rno)
- C7 (complement C7): marker via orthology, IEA based on C7 (Rno)
- CD40 (CD40 molecule): implicated via orthology, IEA based on Cd40 (Rno)
- CDKN1B (cyclin dependent kinase inhibitor 1B): marker via orthology, IEA based on Cdkn1b (Rno)
- CFB (complement factor B): implicated, IAGP PMID:3272818
- CFH (complement factor H): marker via orthology, IEA based on Cfh (Rno)
- HLA-DQA1 (major histocompatibility complex, class II, DQ alpha 1): implicated, IAGP PMID:21323541
- IL1B (interleukin 1 beta): implicated via orthology, IEA based on Il1b (Rno)
- LRP2 (LDL receptor related protein 2): marker via orthology, IEA based on Lrp2 (Rno)
- LRPAP1 (LDL receptor related protein associated protein 1): implicated via orthology, IEA based on Lrpap1 (Rno)
- MAP3K5 (mitogen-activated protein kinase kinase kinase 5): marker via orthology, IEA based on Map3k5 (Rno)
- MME (membrane metalloendopeptidase): implicated, IAGP PMID:15464186
- MMP9 (matrix metallopeptidase 9): marker via orthology, IEA based on Mmp9 (Rno)
- NPHS1 (NPHS1 adhesion molecule, nephrin): marker via orthology, IEA based on Nphs1 (Rno)
- NPHS2 (NPHS2 stomatin family member, podocin): implicated via orthology, IEA based on Nphs2 (Rno)
- NPNT (nephronectin): implicated via orthology, IEA based on npnta (Dre)
- NQO1 (NAD(P)H quinone dehydrogenase 1): implicated via orthology, IEA based on Nqo1 (Rno)
- PTGER3 (prostaglandin E receptor 3): marker via orthology, IEA based on Ptger3 (Rno)
- PTPRU (protein tyrosine phosphatase receptor type U): marker via orthology, IEA based on Ptpru (Rno)
- RHOA (ras homolog family member A): implicated via orthology, IEA based on Rhoa (Rno)
- SHH (sonic hedgehog signaling molecule): marker, IEP PMID:24744439
- SPARC (secreted protein acidic and cysteine rich): marker via orthology, IEA based on Sparc (Rno)
- TBXAS1 (thromboxane A synthase 1): implicated via orthology, IEA based on Tbxas1 (Rno)
- TF (transferrin): marker, IEP PMID:22328173
